Organism: Homo sapiens
Source: Enrichr library DisGeNET
Set type: genes associated with a disease
Resource: https://www.disgenet.org

Genes (22):
VEGFB, SERPINB2, AQP1, NRP1, APOE, KCNJ10, FGF2, MMP2, F5, JAK2, VEGFA, AQP4, IL1B, MTHFR, CPB2, ITGA2, IL6, F2, VKORC1, SERPINE1, EDN1, ACE

Gene set: Retinal Vein Occlusion
